Myxoma
Homo sapiens, Rat Genome Database disease ontology annotations

A benign neoplasm derived from connective tissue, consisting chiefly of polyhedral and stellate cells that are loosely embedded in a soft mucoid matrix, thereby resembling primitive mesenchymal tissue. It occurs frequently intramuscularly where it may be mistaken for a sarcoma. It appears also in the jaws and the skin. (From Stedman, 25th ed)

Identifier: DOID:9003253
Synonyms: Myxomas
Parent terms: is a Connective Tissue Neoplasms
Child terms with annotated genes: Carney complex (2); X-linked cardiac valvular dysplasia (1); Odontogenic Myxoma (1); Familial Atrial Myxoma (1)
Evidence codes: IAGP association of genotype and phenotype

Genes annotated directly (1):
- PRKAR1A (protein kinase cAMP-dependent type I regulatory subunit alpha): IAGP PMID:10973256

Further genes annotated to more specific terms (3):
MYH8 FLNA TP53
